# airway submucosal gland duct basal cell, main bronchus

Organism: Homo sapiens
Source: Human Reference Atlas ASCT+B tables
Organ: main bronchus

Gene markers (10):
- CDH1 (cadherin 1)
- TSPAN1 (tetraspanin 1)
- EPCAM (epithelial cell adhesion molecule)
- FOXC1 (forkhead box C1)
- ELF3 (E74 like ETS transcription factor 3)
- KRT14 (keratin 14)
- KRT5 (keratin 5)
- FXYD3 (FXYD domain containing ion transport regulator 3)
- TP63 (tumor protein p63)
- CTNNB1 (catenin beta 1)

Protein markers (5):
- CDH1 (cadherin 1)
- FOXC1 (forkhead box C1)
- KRT14 (keratin 14)
- KRT5 (keratin 5)
- TP63 (tumor protein p63)

Located in: submucosal gland collecting duct
